# precentral gyrus, left, inferior lateral aspect of gyrus

Organism: Homo sapiens
Source: Harmonizome dataset Allen Brain Atlas Adult Human Brain Tissue Gene Expression Profiles
Set type: tissue
Association: gene-tissue associations by differential expression of gene across tissues
Measurement: gene expression by microarray

High expression (88):
- TDO2 (tryptophan 2,3-dioxygenase)
- ASGR2 (asialoglycoprotein receptor 2)
- ASPM (assembly factor for spindle microtubules)
- DMRT3 (doublesex and mab-3 related transcription factor 3)
- GPR20 (G protein-coupled receptor 20)
- SH2D1B (SH2 domain containing 1B)
- LINC00545 (long intergenic non-protein coding RNA 545)
- CSN1S1 (casein alpha s1)
- LGALS2 (galectin 2)
- SMYD2 (SET and MYND domain containing 2)
- VILL (villin like)
- TMT1B (thiol methyltransferase 1B)
- LAIR2 (leukocyte associated immunoglobulin like receptor 2)
- SPDEF (SAM pointed domain containing ETS transcription factor)
- AHSG (alpha 2-HS glycoprotein)
- CENPF (centromere protein F)
- HES6 (hes family bHLH transcription factor 6)
- SATB2-AS1 (SATB2 antisense RNA 1)
- DTL (denticleless E3 ubiquitin protein ligase adapter)
- BICDL2 (BICD family like cargo adaptor 2)
- DUXAP10 (double homeobox A pseudogene 10)
- LCP2 (lymphocyte cytosolic protein 2)
- CDCA5 (cell division cycle associated 5)
- CRYBB1 (crystallin beta B1)
- RILP (Rab interacting lysosomal protein)
- HEXB (hexosaminidase subunit beta)
- CRYGN (crystallin gamma N)
- NDUFB8 (NADH:ubiquinone oxidoreductase subunit B8)
- PNKD (PNKD metallo-beta-lactamase domain containing)
- MRPL16 (mitochondrial ribosomal protein L16)
- HGD (homogentisate 1,2-dioxygenase)
- FAM78A (family with sequence similarity 78 member A)
- VPS13D (vacuolar protein sorting 13 homolog D)
- TEX47 (testis expressed 47)
- TWIST1 (twist family bHLH transcription factor 1)
- RPAP1 (RNA polymerase II associated protein 1)
- ETV4 (ETS variant transcription factor 4)
- CDK1 (cyclin dependent kinase 1)
- TMEM70 (transmembrane protein 70)
- MUCL1 (mucin like 1)
- KRT5 (keratin 5)
- E2F1 (E2F transcription factor 1)
- ARL4D (ARF like GTPase 4D)
- TEX29 (testis expressed 29)
- ST3GAL1 (ST3 beta-galactoside alpha-2,3-sialyltransferase 1)
- VSTM1 (V-set and transmembrane domain containing 1)
- HYAL3 (hyaluronidase 3)
- MTX2 (metaxin 2)
- STAC2 (SH3 and cysteine rich domain 2)
- SACK1D (scaffolding CK1 anchoring protein D)
- HDDC3 (HD domain containing 3)
- GNA14 (G protein subunit alpha 14)
- KCNJ8 (potassium inwardly rectifying channel subfamily J member 8)
- SNRNP25 (small nuclear ribonucleoprotein U11/U12 subunit 25)
- ARHGAP25 (Rho GTPase activating protein 25)
- NDUFA8 (NADH:ubiquinone oxidoreductase subunit A8)
- LOC729680
- ITGB1BP1 (integrin subunit beta 1 binding protein 1)
- PSME3 (proteasome activator subunit 3)
- DPY19L1 (dpy-19 like C-mannosyltransferase 1)
- LINC00552 (long independently transcribed non-coding RNA 552)
- STEAP2 (STEAP2 metalloreductase)
- CIDEA (cell death inducing DFFA like effector a)
- GNA15 (G protein subunit alpha 15)
- WNT7A (Wnt family member 7A)
- LINC01140 (long independently transcribed non-coding RNA 1140)
- SLC39A2 (solute carrier family 39 member 2)
- OR2M5 (olfactory receptor family 2 subfamily M member 5)
- CCDC51 (coiled-coil domain containing 51)
- USB1 (U6 snRNA biogenesis phosphodiesterase 1)
- GJD4 (gap junction protein delta 4)
- IMP4 (IMP U3 small nucleolar ribonucleoprotein 4)
- ZNF425 (zinc finger protein 425)
- ATG5 (autophagy related 5)
- ASPNAT (aspartate N-acetyltransferase)
- OSBPL3 (oxysterol binding protein like 3)
- LINC01116 (long independently transcribed non-coding RNA 1116)
- LRP5L (LDL receptor related protein 5 like (pseudogene))
- NAA80 (N-alpha-acetyltransferase 80, NatH catalytic subunit)
- COASY (Coenzyme A synthase)
- CCDC149 (coiled-coil domain containing 149)
- TFRC (transferrin receptor)
- RARRES1 (retinoic acid receptor responder 1)
- COL5A2 (collagen type V alpha 2 chain)
- CDC37 (cell division cycle 37, HSP90 cochaperone)
- ETV5 (ETS variant transcription factor 5)
- LAMA2 (laminin subunit alpha 2)
- ATP5PF (ATP synthase peripheral stalk subunit F6)

Low expression (127):
DDX6, RLIM, GPR139, SLC6A16, EPHA8, CCDC142, MRE11, DBR1, CIMIP2C, TRIM74, LIX1L, SLC17A4, ZNF765, ALG10, DBF4B, ZNF33B, ZNF569, DHX34, LOC100132977, APCS, CTNNB1, ZNF677, ECHDC3, KIAA1328, NCF1,
DPRX, TAS2R50, C16orf90, OR2A2, TRPC2, NKAIN1, HELLS, ZSCAN30, ELN, FCHSD2, ZNF264, PABPC1, CERS5, ANKRD44, SUGT1P1, ACSM1, SUPT20H, AHNAK, MAP3K19, DUS4L, ZNF660, LETM2, ZNF512, RORC, CYP24A1,
GALC, PRPF40A, GUSBP11, CFAP53, ITGAL, IRF2BPL, LOC79999, FBXL3, TMEM168, NAIP, WDFY2, SYCN, RNF151, L3MBTL1, NEK9, FUT8-AS1, ZNF484, SPRYD4, NXF5, CDKN2AIP, HPX-2, KRTAP8-1, KCND1, RPL34-DT, PRSS47P,
SLC35G3, RFC1, RPL23, DCLRE1B, OR2A14, DEFB115, LAIR1, LOC284926, MAP4K5, LYZL1, TIGD7, LOC392264, TRPM5, COL3A1, VESTAR, ZNF100, WWP2, ACKR4, KIRREL3-AS3, SNX31, BLTP3A, ACTRT1, TERT, ASIC3, TXLNA,
LINC00205, IFNA4, OGN, TAF1A, PCDHGB7, STAG1, SIGLEC14, SLC17A9, CHST4, MYOZ1, ST6GALNAC2, PGBDF, RPL30, SLC16A8, TBCEL, TICAM2, USP37, OR51S1, TAAR2, KRTAP22-1, SIGLEC5, HLA-G, KLK15, FOXJ1, C7,
CEP44, MAU2
